GO term: Dom34-Hbs1 complex
Species: Candida albicans SC5314
Database: Gene Ontology annotations
Description: A protein complex consisting of one subunit known as Dom34 or Pelota that has similarity to translation termination factor eRF1, and another subunit, Hbs1, that is a GTPase with similarity to translation termination factor eRF3. The Dom34-Hbs1 complex has a role in cotranslational mRNA quality control by promoting ribosomal subunit dissociation and peptidyl-tRNA release when translation is stalled, facilitating no-go decay and nonstop decay.
Identifier: GO:1990533
Synonyms: Dom34:Hbs1 complex
Parent terms: is a protein-containing complex
Aspect: cellular component
Evidence codes: IBA biological aspect of ancestor

Genes annotated directly (1):
- DOM34: part of, IBA
